Transcription factor: Cux2 (cut-like homeobox 2)
Species: Mus musculus
Database: UniBind robust binding sites
Method: ChIP-seq peaks with a well-placed motif match, within 1000 bases of a transcription start site; from most of the collection's experiments

Genes with a site, most supported first (254):
Gm17767, Gm31812, Ugt1a5, Agxt, Relch, Pign, Dbi, 3110009E18Rik, Dars1, Pm20d1, ENSMUSG00000097113, Nr5a2, Cfhr2, Gm37777, Fmo1, Fmo2, Gm37450, Apcs, Mtarc1, Gm2061, Hbs1l, Ccdc162, LOC100504180, Mcu, ENSMUSG00000071280,
Rpl27a-ps1, Mypn, ENSMUSG00000089451, Igf1, Gm18391, Nr2c1, ENSMUSG00000111923, Atxn7l3b, ENSMUSG00000097185, Gns, Gm47837, A730063M14Rik, Gm23819, Rdh7, Spryd4, Apof, Meis1, Leap2, ENSMUSG00000082271, ENSMUSG00000082380, Faxdc2, Tmem11, Gm3948, Vtn, Znhit3,
Bcas3os2, ENSMUSG00000077706, Hbp1, Gm6316, 4930404H11Rik, ENSMUSG00000088442, Or2b28, Fam50b, ENSMUSG00000114866, Rps17-ps1, ENSMUSG00000114247, Gm10790, Spin1, Tmem267, 3110070M22Rik, Gm21738, Gm35164, Ccser2, Mat1a, Gm37257, Zfhx2, Gulo, Lpar6, A1bg, Gm27153,
Gm19267, Cyp2d38-ps, Pnpla3, Mir6392, Tymp, Arsa, Fetub, Hrg, St6gal1, E130310I04Rik, Nit2, ENSMUSG00000097876, ENSMUSG00000102344, ENSMUSG00000116993, 1810053B23Rik, Tedc2, Slc37a1, ENSMUSG00000118642, Rpl36, Galm, Gm30117, Cul2, ENSMUSG00000073647, Fhod3, ENSMUSG00000054745,
Stard4, Lars1, ENSMUSG00000117780, Slc22a26, C730002L08Rik, Tmc1, Gm50136, Rcl1, ENSMUSG00000088940, Cyp2c67, Cyp2c68, Cyp2c69, Cyp2c37, Cyp2c54, Cyp2c50, Cyp2c70, Sh3pxd2a, Habp2, Itih2, Gm37851, Gm37139, Gm43128, ENSMUSG00000085201, Mmadhc, Gm13483,
Gm13574, Nostrin, Creb3l1, Gm10801, Gm10800, Sdc4, Zmynd8, ENSMUSG00000103881, Zfhx4, Gm17935, Slc2a2, Gm29135, Gm22043, Platr4, Tm4sf4, Tdo2, Etv3, Gm42578, Pde4dip, Hsd3b8, Gm9678, Hsd3b5, A630076J17Rik, Adh6-ps1, ENSMUSG00000064960,
ENSMUSG00000086071, C9orf72, ENSMUSG00000084828, ENSMUSG00000086205, Tmem38b, Gm12506, Mir455, Ptprd, Jun, E130102H24Rik, C8a, Gm12731, Akr1a1, Snip1, Klhdc7a, Mir2139, Galnt11, ENSMUSG00000105442, 5033403H07Rik, N4bp2, ENSMUSG00000106978, Ugt2b1, Dipk1a, Mapkapk5, Adam1a,
Gm42878, Tyw1, Cux1, Zkscan1, ENSMUSG00000087248, Gm42504, Ubl3, ENSMUSG00000106899, Asb4, Met, Ndufa5, Asb15, ENSMUSG00000108260, ENSMUSG00000040078, Gm45901, ENSMUSG00000108574, Pparg, Gm44079, Slc6a12, Mug7-ps, Gm17088, Hebp1, Slco1a1, Gm7457, Kat6b-ps2,
Sult2a8, Obox4-ps1, Polg, ENSMUSG00000108599, Zfand6, Gm44975, Il4ra, ENSMUSG00000099579, ENSMUSG00000108479, Igf2, Lsm1, Bag4, Il15, Gpt2, Cfap20, Setd6, ENSMUSG00000110661, Gm45760, Gm45725, Pla2g15, ENSMUSG00000060019, Psmd7, Fcsk, Gm10722, Gm11168,
Gm10720, Gm10719, Gm10718, Gm10717, Gm17535, Gm10715, Mir101c, ENSMUSG00000097439, Pou2af2, Tnfaip8l3, Rab11a, Dapk2, Lipc, Gm19353, Gm16551, Gm20649, Gm47790, Cdc50a, ENSMUSG00000111666, Mir6236, Gm42763, ENSMUSG00000088713, Gask1a, Rgn, Pja1,
Gjb1, Jpx, Pbdc1, Asmt
